LIPA (Homo sapiens): relations recorded in curated interaction databases

LIPA interacts with BCAP31 (BioGRID) [PMID 33961781]; CANX (BioGRID) [PMID 35271311]; CAPZA1 (BioGRID) [PMID 35831314]; CBLN4 (BioGRID) [PMID 33961781]; CDH1 (BioGRID) [PMID 35831314]; CLGN (BioGRID) [PMID 33961781]; EIF5A (BioGRID) [PMID 35831314]; ELAVL1 (BioGRID) [PMID 19322201]; FBXO2 (BioGRID) [PMID 33961781]; FBXO6 (BioGRID) [PMID 33961781]; GAL3ST2 (BioGRID) [PMID 33961781]; GTF2I (BioGRID) [PMID 35831314]; HBS1L (BioGRID) [PMID 33961781]; HNF1A (BIND) [PMID 14988562]; IGF2R (BioGRID) [PMID 33961781]; ITPK1 (BioGRID) [PMID 35831314]; JUP (BioGRID) [PMID 35831314]; KIAA1217 (BioGRID) [PMID 35831314]; MCM3 (BioGRID) [PMID 35831314]; MRPL21 (BioGRID) [PMID 33961781]; MYC (BIND) [PMID 12808131]; NAA15 (BioGRID) [PMID 35831314]; NAE1 (BioGRID) [PMID 35831314]; NCR3 (BioGRID) [PMID 33961781]; NIN (BioGRID) [PMID 28718761].
LIPA interacts with PCNA (BioGRID) [PMID 35831314]; PPM1B (BioGRID) [PMID 33961781]; PRG2 (BioGRID) [PMID 33961781]; PRKN (BioGRID) [PMID 35256949]; RAD50 (BioGRID) [PMID 35831314]; RPN2 (BioGRID) [PMID 36168628]; SSH3 (BioGRID) [PMID 35831314]; STIM2 (BioGRID) [PMID 33961781]; TAF1 (BIND) [PMID 12808131]; TCF25 (BioGRID) [PMID 33961781]; TMEM154 (BioGRID) [PMID 33961781]; TRIM67 (BioGRID) [PMID 36215168]; TTC9C (BioGRID) [PMID 33961781].